Organism: Mus musculus
Source: miEAA, KEGG mature

microRNAs (142):
- mmu-miR-669e-5p
- mmu-miR-466h-5p
- mmu-miR-1912-3p
- mmu-miR-425-5p
- mmu-miR-7a-5p
- mmu-miR-1955-3p
- mmu-miR-340-5p
- mmu-miR-19b-3p
- mmu-miR-582-5p
- mmu-miR-376c-3p
- mmu-miR-380-5p
- mmu-miR-713
- mmu-miR-3471
- mmu-miR-339-5p
- mmu-miR-136-5p
- mmu-miR-292a-5p
- mmu-miR-466i-3p
- mmu-miR-3108-5p
- mmu-miR-669m-5p
- mmu-miR-666-3p
- mmu-miR-1187
- mmu-miR-690
- mmu-miR-759
- mmu-miR-431-5p
- mmu-miR-181a-5p
- mmu-miR-466i-5p
- mmu-miR-181d-5p
- mmu-miR-133b-3p
- mmu-miR-876-5p
- mmu-miR-1953
- mmu-miR-1194
- mmu-miR-297c-5p
- mmu-miR-1971
- mmu-miR-742-3p
- mmu-miR-665-3p
- mmu-miR-181c-5p
- mmu-miR-466a-3p
- mmu-miR-3470b
- mmu-miR-297b-3p
- mmu-miR-692
- mmu-miR-1198-5p
- mmu-miR-3082-5p
- mmu-miR-335-3p
- mmu-miR-871-5p
- mmu-miR-3064-5p
- mmu-miR-592-5p
- mmu-miR-3066-5p
- mmu-miR-124-3p
- mmu-miR-10a-5p
- mmu-miR-1843b-5p
- mmu-miR-669f-3p
- mmu-miR-434-3p
- mmu-miR-688
- mmu-miR-450b-5p
- mmu-miR-706
- mmu-miR-1188-5p
- mmu-miR-3572-3p
- mmu-miR-3102-5p
- mmu-miR-24-3p
- mmu-miR-362-5p
- mmu-miR-590-3p
- mmu-miR-199b-3p
- mmu-miR-466l-5p
- mmu-miR-546
- mmu-miR-34b-5p
- mmu-miR-133a-3p
- mmu-miR-466j
- mmu-miR-17-5p
- mmu-miR-466k
- mmu-miR-7b-5p
- mmu-miR-1199-5p
- mmu-let-7b-5p
- mmu-miR-511-3p
- mmu-miR-129-2-3p
- mmu-miR-5101
- mmu-miR-466e-3p
- mmu-miR-149-5p
- mmu-miR-466q
- mmu-miR-493-3p
- mmu-miR-193a-3p
- mmu-miR-3085-3p
- mmu-miR-5135
- mmu-miR-362-3p
- mmu-miR-3087-3p
- mmu-miR-181b-5p
- mmu-miR-1981-5p
- mmu-miR-804
- mmu-miR-694
- mmu-miR-5103
- mmu-miR-297b-5p
- mmu-miR-467g
- mmu-miR-30e-5p
- mmu-miR-466n-3p
- mmu-miR-3106-5p
- mmu-miR-122-5p
- mmu-miR-290a-5p
- mmu-miR-466e-5p
- mmu-miR-3110-5p
- mmu-miR-1896
- mmu-miR-669n
- mmu-miR-9-5p
- mmu-miR-709
- mmu-miR-297a-5p
- mmu-miR-129-5p
- mmu-miR-1195
- mmu-miR-199a-3p
- mmu-miR-16-5p
- mmu-miR-495-3p
- mmu-miR-301b-3p
- mmu-miR-764-3p
- mmu-miR-758-3p
- mmu-miR-323-5p
- mmu-miR-1892
- mmu-miR-324-3p
- mmu-miR-450b-3p
- mmu-miR-26a-5p
- mmu-miR-3470a
- mmu-miR-5125
- mmu-miR-10b-5p
- mmu-miR-1839-5p
- mmu-miR-878-3p
- mmu-miR-466f
- mmu-miR-466d-3p
- mmu-miR-3057-5p
- mmu-miR-129-1-3p
- mmu-miR-329-3p
- mmu-miR-466m-5p
- mmu-miR-466p-5p
- mmu-miR-466n-5p
- mmu-miR-466f-5p
- mmu-miR-1843a-5p
- mmu-miR-453
- mmu-miR-1192
- mmu-miR-466d-5p
- mmu-miR-298-5p
- mmu-miR-3100-5p
- mmu-miR-669m-3p
- mmu-miR-466a-5p
- mmu-miR-218-5p
- mmu-miR-15a-5p
- mmu-miR-3089-5p
- mmu-miR-193b-3p

microRNA set: Sphingolipid metabolism
